Cell type: Cancer stem cell, Blood, Hepatocellular Cancer
Species: Mus musculus
Database: CellMarker 2.0
Papers: Murine hepatocellular carcinoma derived stem cells reveal epithelial-to-mesenchymal plasticity. World journal of stem cells 2017 (PMID 29026462)
Tissue: Blood
Condition: Hepatocellular Cancer

Marker genes (1):
- Cd44 (CD44 antigen): experiment (PMID 29026462)
